# turkish

Organism: Homo sapiens
Source: Harmonizome dataset GeneRIF Biological Term Annotations
Set type: biological term
Association: gene-biological term associations from literature-supported statements describing functions of genes
Measurement: association by literature curation

Genes (286):
ROCK2, SLURP1, PPARG, GSTM1, CYP17A1, ALDH2, CYP2B6, LTBP2, ECEL1, HLA-DQA1, XRCC1, CLN8, IL1RN, MAK, BMP4, TMC1, SMPD1, CTNS, SH3BP2, IL10, HTR1A, APEX1, NHS, NOD2, HIF1A,
VHL, PHB1, HLA-B, CYP11B2, MIF, SCN1A, EXO1, ATP7B, GALK1, ERBB2, RAB3GAP1, MPO, CYP1A2, CYP11B1, AMN, CFTR, ATM, JAK2, LRRK2, NF1, SLC26A4, CTNNB1, KLK3, VDR, CCL2,
APC, LIPC, COL11A2, LTA, PF4, TPMT, NPPB, AIPL1, TLR4, GPX1, SLC34A2, NECTIN1, LMBRD1, COMT, CAT, PRRT2, ABCB1, TPM3, DGKE, APOA5, GALNS, CYP2D6, UGT1A4, WFS1, GNB3,
ACAN, PTGS2, ALDH3A2, MFSD8, PON1, MEFV, MMP13, LMAN1, DBT, MUSK, UTS2, TNFRSF11A, CCR5, FAS, CLN6, FLG, NHLRC1, MMP1, CFH, BCKDHB, TIRAP, BCKDHA, MIR499A, KCNJ11, ENPP1,
CDKN1A, CYP2E1, DBH, HLA-DQB1, SCN4A, ZAP70, CRB1, ARMS2, CLCN7, AR, SAA1, SAA2, COL1A1, IFNAR1, CYBA, PTPN11, ACE, DHCR7, TGFB1, NBN, ARX, PTEN, PSEN1, LEPR, BMP2,
SLC6A4, SPP1, FBN1, CYP21A2, CLDN16, ADRA2A, GSTT1, IL1B, IFNG, FMO3, FGFR4, TRPM5, IL4, UGT1A1, ADIPOQ, SNAP25, IL36R, NOTCH3, HLA-C, MBL2, APOB, CTLA4, POR, MTHFR, F2,
MT2A, LDLR, MMP9, ADH1B, TSHR, GLB1, TPO, ZNF804A, BTK, SOD2, LPAR6, AGA, AQP4, HLA-DRB1, MC4R, GLRA1, BRAF, TIMP2, CCND1, MCOLN1, NEIL1, F5, KCNQ2, COL4A3, MMP7,
SRD5A2, PARK7, DRD1, OGG1, VKORC1, BTNL2, TNFRSF13C, ERAP1, ABCC8, CD28, DGAT1, KRAS, VTCN1, NQO1, SLC46A1, GSTP1, GJB1, KIT, ESR1, TNFRSF1A, TACSTD2, MMP2, CYP2C9, ABHD5, LDLRAP1,
FKTN, SERPINE1, SYCP3, IL12B, ABCG5, GBA1, IGF1, MMP12, PARP1, TP53, ERCC2, MYOC, GJB2, HTR1B, STAT3, MLC1, APOA4, MSH2, PLAT, ADH1C, TLR9, ACVR1, SERPINA1, FGFR2, CYP2C19,
TLR2, IL6, CHEK2, RETREG1, AGL, F12, POMGNT1, PDCD1, TRAF1, FERMT3, HGD, GDAP1, AGT, NLRP3, HTR2A, CRP, GLA, PJVK, CETP, IL18, C1QA, RDH12, SLC11A1, APOE, GP9,
KCTD7, FASLG, BRCA1, HLA-A, AGTR1, HBB, CCR2, NR3C2, IL1A, PHEX, RASSF1, DPYD, PTPN22, KIR2DL3, TRPM6, AURKA, CAPN10, TNF, SPINK5, NR4A2, NOS3, LPL, BRCA2, LEP, P3H1,
KIR3DS1, SLCO1B1, LIPG, DRD2, F8, VEGFA, CYP1A1, EPM2A, NAT2, IFNAR2, SLC22A12
